ZNF470 (zinc finger protein 470)
Homo sapiens, ChEA3 tissue library, endocrine glands

Content: genes co-expressed with the factor in samples of this tissue

Co-expressed genes (300):
FAXC, RPL10AP1, DBF4B, RP11-577N1.2, RP11-142L4.3, FGF4, RP5-972B16.2, RP11-748H22.1, SOCS5P4, AC138744.2, CTD-2576F9.1, AC023491.2, RP11-444E17.6, HMGN2P7, HBZ, ELP6, FTH1P2, AC068137.13, RP1-278E11.3, PMCHL2, AC145141.1, SLC5A10, CES3, RDH5, PA2G4P2,
MROH8, RP11-220D10.1, TMEM236, SURF2, AC063976.7, SLC47A2, TPTE2P2, CYP3A4, CCDC167, ERCC1, TFPT, EPM2A, SNX29P2, EFCAB3, CTD-2245F17.3, RP11-557J10.3, LY9, KRTAP9-6, PRLHR, RP11-69H7.2, RP11-10O17.1, ARHGAP4, FLJ42102, R3HDM4, RPL10P1,
CTD-2179L22.1, WNT7A, DMGDH, ZNF846, BCLAF3, TAFA5, PNKD, ESCO1, MTND6P22, DPY19L2P2, NINJ2, MYOZ3, RP3-449O17.1, GUSBP3, RNASEH1, RSPH10B, CROCCP3, RSPH10B2, ASB9, ZNF519, MDS2, AP000936.1, L1TD1, CTC-454I21.3, OGN,
IAPP, ZNF669, AC083899.1, TAL1, FYB2, MYCBPAP, GUSBP2, POM121L7P, RPS26P11, ZNF708, HDAC4, PNMA2, MAGEB10, TDRD3, NR1H4, RP5-827C21.1, RPL7AP30, ARL6IP6, RP11-25I15.1, C9orf85, GAPDHP58, AC107983.4, RP11-214O14.1, UBBP1, ZNF585A,
ADIPOR1, ALPP, FTH1P12, AMDHD1, FIS1, RPS20P22, RP11-438J1.1, RPL7AP8, FAM186A, ZFP42, AP1M1, RNFT2, C2CD4A, CATSPERH, PDZK1IP1, MEI1, DBF4, B4GALT3, RPL23P11, RP11-124L9.1, RAB26, C2orf81, ALAS2, SCAND2P, RP11-74M13.4,
DPY19L1P1, C9orf78, RPS26P3, CTB-167G5.6, TUBB4AP1, ARHGAP42P4, HES2, RP11-644F5.10, NCBP3, CABYR, TSPAN31, EGFL8, SYNJ2BP-COX16, MTSS2, TMEM70, TDP2, MYLK3, HSP90AB7P, RP11-571F15.3, NACA4P, AC006386.1, AC012005.1, CRLF2, TMEM67, STMND1,
ZNF543, GAPDHP1, HBD, MYCBP, HOGA1, RPL6P27, SPINK1, IGFL4, COQ5, ARPIN, MRPS14, GTF2IP11, RPS4XP22, MKRN1, DTWD2, OLA1P3, NR5A2, HUNK, NCAM1, DELEC1, TENT5C, KIF5C, GSPT1, SAMTOR, TMEM205,
PRR5, CDPF1, FAM217B, LSM8, AC110926.4, CEACAM8, GOT1, GAPDHP70, MAST1, ETF1P2, RASL10B, PRR23C, ZNF99, TMSB15B, MRPL54, RP11-507M3.1, IMMP1L, ASB11, CLN3, RPS19BP1, C17orf75, NUDCD2, ZNF234, ZNF596, ADAM29,
RFX4, RBM43, XXBAC-BCX105G6.12, DYNLRB1, IKZF3, RNASE10, RASSF9, AC010886.2, AC073065.3, BTBD8, CDKN2D, AIRIM, A1BG, KLHL30, FTH1P23, ABI1, ZNF233, AB019441.29, ACKR2, OMD, TMEM154, HSPB9, SYTL4, INHBE, STK17A,
KCNG1, AC018738.2, DET1, CHST9, NQO2, MROH7-TTC4, CFAP74, IGHVII-20-3, NAIF1, MTCO1P25, PLXDC1, NWD1, ZNF100, SUZ12P1, RILPL2, SMOX, APC, ODAD3, TFR2, ASB16, SPG21, CFAP300, KIAA1191, SEC14L5, YAF2,
MRPL30, CHTF8, CA2, EXOSC8, ZBTB8B, FAM78A, RP11-51O6.1, CHAF1B, PRAM1, RP3-486I3.4, RP11-64C12.3, EEF1A1P6, MTND6P3, LRRC37A5P, DNAAF1, TMEM78, TMC2, PDILT, EMC3, RP11-586D19.1, LRRC57, RUNDC1, LRRD1, FPGT, RAB40C,
MLANA, ZCCHC3, RTL8C, IL21R, CDC34, IRF5, FAM221A, OR7D2, RNF215, RASSF6, NDUFAF3, NME1, FTH1P8, ZFPL1, RPL10P15, LRRN4CL, RPL23AP63, CENPK, FRG2, MED15P9, TSPAN7, UBBP4, SLC35E4, CSMD2, NAPA
